STAT3 29892750 ChIP-Seq EML Mouse BoneMarrow
Mus musculus, Enrichr library ChEA 2022

Study: PMID:29892750
Set type: target genes near binding peaks of a transcription factor in ChIP experiments
Resource: https://maayanlab.cloud/chea3/

Genes (358):
Clta Uap1l1 Eya2 Exoc1 Txnip Utp3 Dvl2 Erlin2 Abhd13 Atf7ip Psma6 Zcchc7 Pou2f1 Zc3h3 Igf2bp3 Pigm Eid1 Mex3c Plpp1 Trmt2a Mief1 Nip7 Ralb Prtn3 Brpf1
Urm1 Lamtor3 Nfya Ubxn6 Ttf1 Amn1 Tmem209 Wdr37 Tomm20 Trappc9 Sh3gl1 Fzr1 Eif3d Smndc1 Mis18a Fem1c Tbrg4 Ier2 Suco Polh Chrna9 Pds5b Lig4 Pllp Rae1
Rad9b Cdk4 Zc3h18 Elp5 Ncoa4 Trmo Sucnr1 Gmcl1 Actr3 Prkrip1 Lamtor1 Cdkn2aip Pex12 Mis18bp1 Snx3 Naa25 Gclm Maz Psma2 Mrpl52 Map4k3 Nfat5 Itfg2 Ptpn11 Hsd17b12
Napsa Gdi2 Chordc1 Tex14 Ltc4s Nova1 Trib2 Eapp Fbxl22 Nfxl1 Exosc4 Ctnna3 Uba6 Spa17 Slx4ip Nub1 Dcakd Smad4 Mrps18b Cnot4 Vps52 Nup54 Ppp4c Mtmr4 Tcea2
Scamp3 Sec24c Pcbp1 Tfap4 Phf23 Emp3 Tmem41b Epn1 Rfesd Pet100 Yy1 Gtpbp4 Npm1 Nnt Nucb1 Map3k2 Actr8 Gabarap Tfr2 Slc25a3 Mei4 Kdm5a Triobp Nup50 Ptpn23
Runx1 Med26 Ncf2 Il3ra Anapc2 Txn2 Gpaa1 Nup153 Hsp90aa1 Amz2 Rps14 Sde2 Nedd9 Zbtb24 Rps16 Napa Polr2h Selplg Abce1 Smarcc1 Snx8 Erp29 Arap1 Cwc15 Snrpc
Tyw1 Eif4e Ddx51 Nrgn Usf2 Tmem33 Cox5b Cyth1 Ptgr2 Wipi2 Nudt9 Ndel1 Ncapg2 Ly96 Tatdn2 Nfe2 Atp6v0d1 Wdr5 Copg1 U2surp Rps19 Septin10 Ccnt1 Ubac2 Usp1
Pramel12 Nipbl Rab6a N4bp2l2 Tcta Cpa3 Rad23b Atg3 Zfpl1 Rpl5 Rdm1 Vapb Arpc2 Nolc1 Dazap1 Prkag1 Brd2 Atp13a3 Ubxn1 Cdc6 Atp6v1e1 Surf6 Exosc5 Fbp2 Bmp2k
Snrpa Nat10 Rapgef6 Gle1 Cox7a2 Tfrc Tbce Tspan17 Prpf31 Mcoln1 Rab19 Urgcp Hspbp1 Prpf19 Mocs2 Vps11 Cnot10 Psmb2 Dnajc8 Cstf2t Tbc1d15 Seh1l Ift20 Fut7 Ylpm1
Nup107 Lrrc8a Ercc6l Hspe1 Atg16l1 Atp6v0a1 Anapc15 Ppp1r8 Cnot8 Lnpep Snf8 Prpf6 Irf9 Smad5 Arhgap12 Lsm4 Zfpm1 Ankra2 Hexim2 Wdfy2 Lipe Eif4b Cct5 Hspa4 Ddit3
Ubald1 Lonp1 Faf2 Tmem123 Cd2bp2 Gm2a Eif3k Sec23ip Pmm2 Phf12 Prmt5 Hsph1 Egf Rer1 Nop2 Hdlbp Scamp4 Vps33a Pik3cg Zmym6 Srsf1 Uqcr11 Simc1 Shmt1 Cox18
Slu7 Thoc1 Itpkb Cenpw Napg Dnaja1 Rheb Tpp2 Srrm1 Mrpl30 Gpn2 Map3k14 Prpf18 Spty2d1 Ttc3 Pih1d1 Ngrn Tmx3 Tmem185b Dtymk Rnf167 Mrpl45 Slc25a38 Thap6 Rprd1a
Rmdn3 Slc16a13 Birc2 Nubp2 Uba5 Cbfb Milr1 Preb Zdhhc12 Sertad2 Crem Rasa1 Rabif Naa50 Aftph Stim1 Gtf2a1 Ppip5k2 Pfkfb4 Cdc7 Ywhag Birc6 Med18 Dhrs7b Ccnt2
Kdm5c Rnaseh2b Hemgn Tax1bp1 Wdr45b Ap5z1 Rfx3 Hnrnph1 Ap1m1 Bap1 Hps5 Usp8 Sephs1 Tmx1 Txnl4b Tmem87a Oser1 Mff Ing3 Ccdc124 Tjp2 Rnf40 Trappc8 Nme1 Ccdc97
Magoh Galns Spc24 Hint3 Psma3 Kdm3a Tgif1 Fbxw7
